Organism: Homo sapiens
Source: Harmonizome dataset GO Biological Process Annotations 2015
Set type: biological process

Genes (124):
ABL1, ADA, ADAM17, AICDA, AKAP17A, ATP11C, BANK1, BATF, BAX, BCL11A, BCL2, BCL3, BCL6, BLNK, BST2, BTK, CASP8, CD180, CD40, CD40LG, CD79A, CD86, CEBPG, CHRNA4, CHRNB2,
CLCF1, CMTM7, CR2, CTPS1, CXCR5, DCAF1, DCLRE1C, ERCC1, EXO1, EXOSC3, EXOSC6, FLT3, FNIP1, FZD9, GAPT, GIMAP1, GPR183, HDAC4, HDAC5, HDAC9, HHEX, HSPD1, IFNA10, IFNA14, IFNA16,
IFNA17, IFNA21, IFNA4, IFNA5, IFNA6, IFNA7, IFNA8, IFNB1, IFNE, IFNK, IFNW1, IGBP1, IKZF1, IKZF3, IL10, IL11, IL4, IL7R, ITFG2, ITGA4, ITGB1, JAK3, KIT, KLF6, LAT2,
LAX1, LEF1, LGALS1, LGALS8, LIG4, LRRC8A, LYL1, MALT1, MEF2C, MLH1, MS4A1, MSH2, MSH6, MYB, NBN, NFAM1, NHEJ1, NKX2-3, NTRK1, ONECUT1, PFDN1, PIK3CD, PIK3R1, PLCG2, PLCL2,
POLM, POU1F1, POU2F2, PRKCB, PRKCD, PTK2B, PTPN2, PTPRC, RAG1, RAG2, RBPJ, RNF168, RNF8, SKAP2, SP3, SWAP70, TCF3, TLR4, TPD52, TXLNA, VCAM1, XRCC4, ZAP70, ZBTB1

Gene list: b cell activation
The change in morphology and behavior of a mature or immature B cell resulting from exposure to a mitogen, cytokine, chemokine, cellular ligand, or an antigen for which it is specific. (Gene Ontology, GO_0042113)
Link: http://amigo.geneontology.org/amigo/term/GO:0042113
